Organism: Homo sapiens
Source: Harmonizome dataset DisGeNET Gene-Disease Associations
Set type: disease
Association: gene-disease associations curated from genetic association studies
Measurement: genetic association by data aggregation from genome-wide association and other genetic association studies

Genes (1330):
AADAT, ABCB1, ABCB6, ABCG2, ABCG5, ACACA, ACAD8, ACAT2, ACE, ACE2, ACHE, ACKR3, ACP1, ACSBG1, ACTA2, ACTR1A, ACTR3, ADA, ADAD1, ADAM17, ADAMTS13, ADCY3, ADCY7, ADGRL2, ADIPOQ,
ADM, ADORA2A, ADORA3, ADRA1A, ADRA2A, ADRA2B, ADRB2, AFM, AFTPH, AGA, AGER, AGFG1, AGT, AHR, AHSA1, AHSG, AICDA, AIMP2, AKAP13, AKR1B10, AKT1, ALB, ALDOB, ALPI, ALPP,
AMACR, AMY1A, AMY1B, AMY1C, AMZ1, ANGPTL4, ANKRD30A, ANKRD55, ANKS1B, ANP32E, ANTXR2, ANXA1, ANXA2, AOC1, APBA1, APC, APEH, APEX1, APLN, APOA4, APOBEC3A, APOBEC3A_B, APOE, APOH, AQP8,
AREG, ARG1, ARHGAP24, ARHGDIA, ARHGEF2, ARHGEF28, ARHGEF6, ARHGEF7, ARMH1, ARPC2, ARR3, ARRB2, ARSA, ASAP2, ASCC1, ASMT, ASPRV1, ATAD1, ATF3, ATF4, ATF6, ATG16L1, ATG5, ATG9A, ATN1,
ATOH1, ATXN2, ATXN2L, AURKA, AZIN2, B2M, B3GAT1, BACH2, BAHD1, BANK1, BAX, BBC3, BCKDHA, BCL2, BCL2L12, BCL3, BECN1, BEST1, BEST2, BIN1, BIRC2, BIRC3, BLTP1, BMP7, BMS1,
BPI, BRAF, BRD2, BRINP3, BRS3, BRWD1, BSN, BTNL2, BUB1B, C17orf67, C1orf141, C4A, C4B, C4BPB, CA1, CA2, CABIN1, CALCA, CALHM6, CALM1, CALM2, CALM3, CAMK2A, CAMK4, CAMKMT,
CAMP, CARD8, CARD9, CASP1, CASP3, CASP9, CASR, CASZ1, CAT, CAVIN3, CBFA2T3, CBLL2, CBR1, CBS, CCDC88B, CCHCR1, CCL11, CCL2, CCL20, CCL21, CCL24, CCL25, CCL26, CCL27, CCL3,
CCL4, CCL4L1, CCL4L2, CCL5, CCL8, CCN2, CCND1, CCNDBP1, CCNE1, CCNY, CCR1, CCR3, CCR5, CCR6, CCR7, CCR9, CD14, CD160, CD163, CD19, CD1A, CD207, CD209, CD226, CD24,
CD274, CD28, CD33, CD34, CD37, CD38, CD40, CD40LG, CD44, CD47, CD55, CD6, CD68, CD74, CD80, CD86, CD99, CDAN1, CDH1, CDH11, CDH13, CDH3, CDK2AP2, CDKAL1, CDKN1A,
CDKN2A, CDKN2D, CDX2, CEACAM3, CEACAM5, CEACAM6, CEACAM7, CELSR3, CEP43, CFB, CFLAR, CFTR, CGN, CHEK1, CHGA, CHI3L1, CHMP2B, CHMP5, CHP1, CHPT1, CHRNA3, CHST15, CHST2, CISH, CIT,
CITED2, CLCN2, CLDN1, CLDN18, CLDN2, CLDN4, CLDN7, CLEC10A, CLEC11A, CLEC16A, CLEC2D, CLEC4A, CLEC7A, CLOCK, CLU, CMC1, CNR1, COL18A1, COL2A1, COL6A1, COMMD1, CORIN, COX5A, COX7A2L, COX8A,
CPAMD8, CPEB4, CPOX, CRB1, CREBBP, CREM, CRH, CRHR1, CRHR2, CRK, CRNKL1, CRP, CRX, CRYGD, CRYZ, CSF2, CSNK1E, CTBS, CTF1, CTLA4, CTNNB1, CUZD1, CX3CL1, CX3CR1, CXADR,
CXCL1, CXCL10, CXCL12, CXCL13, CXCL14, CXCL16, CXCL2, CXCL5, CXCL6, CXCL8, CXCR1, CXCR2, CXCR3, CXCR4, CXCR6, CYBA, CYGB, CYP21A2, CYP26B1, CYP27B1, CYP2A6, CYP2B6, CYP2C18, CYP2C19, CYP2C9,
CYP2D6, CYP2E1, CYP3A4, CYP3A5, CYP4F3, CYP7B1, CYTH1, D2HGDH, DAG1, DAO, DAP, DAPK1, DBNL, DCAF1, DCC, DCTN4, DDIT4, DDR1, DDX39A, DECR1, DEFA5, DEFA6, DEFB1, DEFB103A, DEFB103B,
DEFB104A, DEFB104B, DEFB4A, DEFB4B, DENND1B, DERL2, DHDDS, DHX16, DLD, DLG5, DMBT1, DMD, DMRT1, DNAJB1, DNAJB5, DNMT3A, DOCK11, DPEP1, DPH5, DPP4, DSG2, DUOX2, DUOXA2, DUSP1, DUSP16,
DUSP29, EARS2, EBI3, EBNA1BP2, ECM1, EDNRA, EED, EEF1AKMT2, EFNA5, EGF, EGFR, EGLN2, EGLN3, EGR1, EIF4E, ELANE, ELAVL2, ELF3, ELMO1, ENG, ENO1, EPHB2, EPHX1, ERAP1, ERAP2,
ERBB2, ERN1, ESR1, ESR2, ETS1, F11R, F12, F2, F2RL1, F3, F5, F9, FAAH, FABP2, FAM107A, FAM177A1, FAM217B, FAP, FAS, FASLG, FASN, FBLN5, FCAR, FCGR1A, FCGR2A,
FCGR3A, FCGR3B, FCRL3, FERMT1, FFAR2, FGF2, FGF7, FGFR1, FHIT, FHL2, FIBP, FKBP15, FKBP5, FLNB, FLT1, FNBP1, FNDC3A, FOS, FOSL1, FOXO3, FOXP3, FPR2, FSD1, FSD1L, FUT2,
FUT3, FUT4, FZD1, FZD3, FZD4, FZD5, GABPA, GADL1, GAL3ST1, GAL3ST2, GALM, GAS7, GATA3, GATD3, GCKR, GDE1, GDF11, GDF15, GEM, GGTLC1, GH1, GHR, GHRL, GHSR, GLB1,
GLI1, GLYAT, GNA12, GNAO1, GNB4, GNG11, GORASP1, GP2, GPBAR1, GPER1, GPR12, GPR15, GPR18, GPR183, GPR35, GPR42, GPR55, GPR65, GPX1, GPX2, GRAP2, GSDMB, GSTK1, GSTM1, GSTP1,
GSTT1, GTF2H1, GUCA2A, GUCA2B, GUCY2C, GZMA, GZMB, GZMM, H1-0, H2AX, HAMP, HAT1, HAVCR2, HCRT, HCRTR1, HDAC1, HDAC11, HDAC7, HERC2, HES1, HGF, HHIP, HIC1, HIF1A, HIPK1,
HLA-A, HLA-B, HLA-C, HLA-DOA, HLA-DPA1, HLA-DPB1, HLA-DQA1, HLA-DQB1, HLA-DQB2, HLA-DRA, HLA-DRB1, HLA-DRB3, HLA-DRB4, HLA-G, HMGB1, HMOX1, HNF1B, HNF4A, HNF4G, HNMT, HORMAD2, HP, HPGD, HPGDS, HRAS,
HSD11B2, HSF2, HSP90AA1, HSP90B1, HSPA14, HSPA1A, HSPA1B, HSPA1L, HSPA2, HSPA4, HSPD1, HTR3A, HTR7, HTRA1, IAPP, ICAM1, ICAM2, ICOSLG, IDH1, IDO1, IDUA, IFIH1, IFITM1, IFITM3, IFNA1,
IFNA13, IFNG, IFNGR1, IFNGR2, IGF1, IGF1R, IGF2, IKZF1, IL10, IL10RA, IL10RB, IL11, IL12B, IL13, IL13RA2, IL15, IL15RA, IL16, IL17A, IL17B, IL17C, IL17D, IL17F, IL17RB, IL17RC,
IL17RD, IL17REL, IL18, IL18BP, IL18R1, IL18RAP, IL19, IL1A, IL1B, IL1R1, IL1R2, IL1RN, IL2, IL20, IL21, IL22, IL23A, IL23R, IL24, IL25, IL26, IL27, IL2RA, IL33, IL33R,
IL34, IL36R, IL37, IL4, IL4R, IL5, IL6, IL6R, IL6ST, IL7, IL7R, IL9, ILK, IMPACT, INAVA, ING1, INPP5D, INS-IGF2, INSR, INSRR, INTS11, IRAK1, IRAK2, IRAK3, IRF1,
IRF4, IRF5, IRGM, ISG15, ISG20, ISYNA1, ITCH, ITGAE, ITGAL, ITGAM, ITGAV, ITGAX, ITGB1, ITPA, JAK1, JAK2, JAK3, JAZF1, JUNB, KCNMA1, KCNN1, KCNQ2, KDR, KEAP1, KHDRBS1,
KIAA1614, KIF21B, KIR2DL1, KIR2DL2, KIR2DS3, KIR2DS4, KIR3DL1, KLF2, KLK1, KLRC4-KLRK1, KLRK1, KNG1, KRAS, KRIT1, KRT1, KRT20, KRT7, KRT8, KSR1, KYAT1, KYAT3, LACC1, LAIR1, LAMB1, LAMC2,
LAMTOR2, LANCL1, LANCL2, LARS1, LATS1, LCN2, LCT, LDAH, LEP, LEPR, LGALS1, LGALS14, LGALS3, LGALS3BP, LGALS4, LGALS9, LILRB4, LINC02210-CRHR1, LITAF, LOC102723407, LOC102724197, LOC102724560, LOC102724971, LOC105371045, LOC105379528,
LPAR2, LPAR6, LPL, LRG1, LRP5, LRP6, LRRK2, LSAMP, LSP1, LTA, LTF, LURAP1L, LXN, LY86, LY96, LYN, LYRM4, LYZ, MACF1, MAD2L1, MADCAM1, MAF, MAGEC2, MAGI2, MAGT1,
MAML2, MAP2K2, MAP2K7, MAP3K14, MAP3K8, MAP6, MAPK1, MAPK14, MAPK3, MAPK8, MAPK9, MAPRE1, MAPRE2, MARCHF1, MARCHF3, MARCO, MARVELD2, MASP2, MAZ, MBL2, MBTPS1, MCL1, MDFIC, MDK, MDM2,
ME1, MED25, MEFV, MEP1A, MEPE, MET, MFSD2A, MGAT5, MGLL, MGMT, MIB1, MICA, MICB, MIF, MIP, MKNK2, MKS1, MLC1, MLH1, MLKL, MLN, MME, MMP1, MMP10, MMP12,
MMP13, MMP14, MMP2, MMP24OS, MMP28, MMP3, MMP7, MMP9, MNAT1, MOK, MPG, MPIG6B, MPO, MPRIP, MPZ, MR1, MS4A1, MSH2, MSH3, MSH5, MSH6, MSI1, MSMP, MST1, MST1R,
MT-CO1, MT-CO2, MT-CYB, MT-ND4, MT1A, MTFMT, MTHFR, MTR, MTRR, MUC1, MUC12, MUC13, MUC17, MUC2, MUC20, MUC3A, MUC3B, MUC4, MUC5AC, MUC5B, MUC6, MUL1, MUTYH, MXI1, MYC,
MYCN, MYD88, MYDGF, MYO9B, MYOD1, MYRF, NAAA, NAMPT, NAT1, NAT2, NCAPD3, NCKIPSD, NCOA3, NDFIP1, NDRG1, NDUFS7, NEDD9, NEK6, NELL1, NEU1, NEURL1, NFATC1, NFATC2, NFE2L2, NFKB1,
NFKBIA, NFKBIL1, NGF, NKD1, NKX2-3, NLRP12, NLRP3, NLRP7, NOD1, NOD2, NOS2, NOS3, NOTCH1, NOX1, NPEPPS, NPR1, NPSR1, NQO1, NR0B1, NR0B2, NR1D2, NR1H2, NR1H4, NR1I2, NR1I3,
NR3C1, NR4A1, NR5A2, NSFL1C, NSG1, NT5C3A, NT5E, NTF3, NTN1, NTRK1, NUCKS1, NUDT1, NUP62, NXF1, NXPE1, NXPE4, OCLN, ODC1, OGG1, OPN1LW, OR10A4, ORM2, ORMDL3, OSMR, OTUD3,
P2RY13, P2RY14, P4HB, PADI2, PADI4, PAEP, PAG1, PAK1, PANX1, PANX2, PARD3, PARK7, PCBP4, PCNA, PCYT1B, PDCD1, PDCD4, PDE4A, PDZK1IP1, PECAM1, PER2, PER3, PF4, PGA5, PGD,
PGLYRP1, PI3, PIK3CA, PIK3CB, PIK3CD, PIK3CG, PIK3R1, PIK3R3, PINK1, PKIG, PKM, PLA2G1B, PLA2G2A, PLA2G6, PLA2G7, PLAAT4, PLAU, PLB1, PLBD2, PLCG2, PLCL1, PLEK, PLIN2, PLK2, PMP22,
PNKD, PNN, POLDIP2, POMC, PON1, POP5, POP7, POPDC1, PPARA, PPARG, PPIG, PPP2R3C, PRDM1, PRDX1, PRDX3, PREP, PRKAR1A, PRKCB, PRKCQ, PRKN, PRMT5, PROCR, PROM1, PROSER1, PRRC2A,
PRTN3, PSD, PSG2, PSMA7, PSMD7, PSMG1, PSTPIP1, PTEN, PTGDS, PTGER4, PTGIR, PTGS1, PTGS2, PTK2B, PTPN11, PTPN2, PTPN22, PTPN4, PTPN6, PTPRC, PTPRS, PTX3, PUS10, RABEPK, RABGEF1,
RAC1, RAD51, RAG2, RAP1A, RARRES2, RASSF1, RAVER1, RAVER2, RBM45, RBM47, RBMXL1, RDX, REEP6, REG1A, REG4, REL, RELA, RGS14, RIBC2, RIC8B, RIPK1, RIPK2, RIPK3, RMC1, RMI2,
RNASE2, RNASE3, RNF128, RNF186, RNF19A, RPAIN, RPGR, RPLP2, RPP14, RPS19, RPS6KB1, RPSA, RPTOR, RRM2B, RTEL1, RTF1, RTL1, RUNX2, RUNX3, S100A1, S100A12, S100A8, S100A9, S100B, S1PR1,
S1PR5, SAT1, SBNO2, SCNN1B, SCNN1G, SCYL1, SDC1, SEC14L2, SELE, SELENOS, SELL, SELPLG, SEMA3E, SEMA6D, SERPINA1, SERPINE1, SERPINE2, SERPINF1, SETD1A, SETMAR, SF3B6, SFMBT1, SFRP1, SFRP2, SFTPD,
SGK1, SGPP2, SGSM3, SH2B3, SIRAL2, SIRT1, SKAP2, SLC11A1, SLC11A2, SLC12A9, SLC15A1, SLC16A1, SLC1A5, SLC22A23, SLC22A4, SLC22A5, SLC23A1, SLC25A20, SLC26A3, SLC35A1, SLC39A11, SLC3A2, SLC40A1, SLC44A4, SLC52A1,
SLC5A8, SLC68A1, SLC6A14, SLC6A4, SLC9A1, SLC9A3, SLC9A8, SLCO6A1, SLPI, SLURP1, SMAD2, SMAD3, SMAD4, SMAD7, SMO, SMOX, SMPD1, SMUG1, SNX20, SOAT1, SOCS1, SOCS3, SOD1, SOD2, SOX2,
SP1, SP140, SPG7, SPHK1, SPMIP7, SPN, SPP1, SQSTM1, SRC, SST, SSTR4, ST6GALNAC1, STAT1, STAT3, STAT4, STAT5A, STAT6, STK11, STK38, STK39, STMN1, STUB1, STX2, SUB1, SUCNR1,
SULT1E1, SUOX, SYT1, TAAR1, TAC1, TACR1, TACR2, TAGAP, TAP1, TAP2, TAX1BP1, TBC1D9, TBPL1, TBX21, TBXAS1, TCEAL1, TCERG1L, TCF4, TCF7, TCF7L2, TCN2, TERF2, TERF2IP, TERT, TET2,
TFF1, TFF2, TFF3, TFPI2, TFRC, TG, TGFA, TGFB1, TGFB2, TGFBR2, TGM2, THADA, TIA1, TIAL1, TIGAR, TIMP1, TIMP3, TJP1, TLR1, TLR2, TLR3, TLR4, TLR5, TLR6, TLR7,
TLR8, TLR9, TM6SF2, TMBIM1, TMEM258, TNC, TNF, TNFAIP3, TNFAIP6, TNFRSF10C, TNFRSF11A, TNFRSF11B, TNFRSF14, TNFRSF17, TNFRSF1A, TNFRSF1B, TNFRSF6B, TNFRSF9, TNFSF10, TNFSF13B, TNFSF15, TNIP1, TNK2, TNXB, TOLLIP,
TOM1, TP53, TP63, TP73, TPD52L1, TPH1, TPM3, TPMT, TPTEP2-CSNK1E, TRAF3, TRAF3IP2, TRAF5, TRAIP, TREM1, TRIM13, TRIM15, TRIM58, TRPA1, TRPV1, TRPV2, TRPV3, TRPV4, TSC1, TSLP, TSPAN14,
TUBA1B, TUBB6, TUFM, TUSC3, TWIST1, TXN, TXNIP, TYK2, UBAC2, UBASH3A, UBE2L3, UBE4A, UCP2, UGT1A1, UGT1A7, ULK1, UPF1, UQCR10, USO1, USP12, VCAM1, VCAN, VCL, VDR, VEGFA,
VIM, VIP, VIPR1, VNN1, VWF, WAS, WIF1, WNK1, WNT11, XBP1, XRCC1, XRCC3, YAP1, YDJC, YWHAZ, ZAP70, ZBP1, ZBTB16, ZEB1, ZFP90, ZGPAT, ZMIZ1, ZNF281, ZNF300, ZNF365,
ZNF410, ZNF649, ZNF77, ZNF831, ZPBP2

Gene list: Ulcerative Colitis
A colitis that is predominantly confined to the mucosa located_in colon and includes characteristic ulcers, or open sores. (Human Disease Ontology, DOID_8577)
Link: https://www.disgenet.org/browser/0/1/0/C0009324
